# FGIN-1-43

Organism: Homo sapiens
Source: Probes & Drugs

Targets (8):
- ALDH1A1 (aldehyde dehydrogenase 1 family member A1): biochemical pActivity 4.62
- CYP1A2 (cytochrome P450 family 1 subfamily A member 2): biochemical pActivity 4.5
- CYP2C19 (cytochrome P450 family 2 subfamily C member 19): biochemical pActivity 5.0
- CYP3A4 (cytochrome P450 family 3 subfamily A member 4): biochemical pActivity 4.9
- HPGD (15-hydroxyprostaglandin dehydrogenase): biochemical pActivity 4.85
- HSD17B10 (hydroxysteroid 17-beta dehydrogenase 10): biochemical pActivity 4.5
- KDM4E (lysine demethylase 4E): biochemical pActivity 4.9
- TSPO (translocator protein): biochemical pActivity 8.44
